Gene list: Negative Regulation of Interleukin-1 Production (GO:0032692)
Species: Homo sapiens
Database: Enrichr library GO Biological Process 2026
Set type: genes annotated to a Gene Ontology biological process
Resource: http://www.geneontology.org/

Genes (34):
- APOA1 (apolipoprotein A1)
- CARD16 (caspase recruitment domain family member 16)
- CARD18 (caspase recruitment domain family member 18)
- CARD8 (caspase recruitment domain family member 8)
- CD33 (CD33 molecule)
- CEACAM1 (CEA cell adhesion molecule 1)
- CPTP (ceramide-1-phosphate transfer protein)
- CX3CL1 (C-X3-C motif chemokine ligand 1)
- CX3CR1 (C-X3-C motif chemokine receptor 1)
- ELF4 (E74 like ETS transcription factor 4)
- FFAR1 (free fatty acid receptor 1)
- FFAR4 (free fatty acid receptor 4)
- GAS6 (growth arrest specific 6)
- GHRL (ghrelin and obestatin prepropeptide)
- GHSR (growth hormone secretagogue receptor)
- GIT1 (GIT ArfGAP 1)
- GSTP1 (glutathione S-transferase pi 1)
- IGF1 (insulin like growth factor 1)
- IL10 (interleukin 10)
- IL1A (interleukin 1 alpha)
- IL1B (interleukin 1 beta)
- IL1R2 (interleukin 1 receptor type 2)
- IL1RAP (interleukin 1 receptor accessory protein)
- LILRB4 (leukocyte immunoglobulin like receptor B4)
- MEFV (MEFV innate immunity regulator, pyrin)
- NLRP12 (NLR family pyrin domain containing 12)
- NLRP2B (NLR family pyrin domain containing 2B)
- NLRP3 (NLR family pyrin domain containing 3)
- NLRP7 (NLR family pyrin domain containing 7)
- PYDC1 (pyrin domain containing 1)
- PYDC2 (pyrin domain containing 2)
- SERPINB1 (serpin family B member 1)
- TNFAIP3 (TNF alpha induced protein 3)
- ZC3H12A (zinc finger CCCH-type containing 12A)
